Organism: Mus musculus
Source: ChIP-Atlas target genes
Method: ChIP-seq peaks within 1 kb of the transcription start site, averaged over public experiments; at most 1,000 genes are listed

Genes ranked by mean peak score (1000):
Sugct, Mplkip, Ctnnb1, Rpl26, Snrpb, Dhx9, Sf3b3, Cog4, Lrp6, Mtf2, Zfp512, Calm1, Slc9a1, Rpl5, Psmb2, Rpl7l1, Mcu, Rps3, Rps7, Rps6, Anp32e, Rps17, Rpl32, Rps10, Mrps7,
Gga3, Taf5, Srsf7, Taf6, Cnpy4, Rpl31, Rps28, Ndufa7, Rps26, Rps20, Rpl29, Prrc2a, Eef2, Rps3a1, Rpl17, Taf1d, Bkgd, Krr1, Raly, Nsfl1c, Rps15, Rpl15, Nkiras1, Fus, Cdc5l,
Prdx1, Epc1, Pole4, Mkrn3, Rps5, Rpl35a, Iqcg, Pcif1, Mrpl1, Taf4, Tank, Cct4, Rpl34-ps1, Rpl34, Mtg1, Gtf2b, Rpl11, Dynlt2a2, Dynlt2a3, Atf4, Tob1, Rpl8, Cdk5rap1, Srfbp1, Rpl7a,
Med22, Oaz1, Ermardl2, Tcte3, Rpl18a, Ermardl1, Rpl27, Rps13, Rpl9, Lias, Cltc, Prmt5, Rpl21, Rps12, Rpl6, Kat8, Sphk2, Rpl18, Trap1, Hemk2, Hnrnpc, Rpl23, Rsrc2, Kntc1, Tsc1,
Srsf6, Arl15, Erdr1x, Atxn7l2, Ubb, Rpl13, Naca, Srsf1, Slc2a1, Dzip3, Cip2a, Rpf1, Uspl1, Rps21, Ube3b, Kctd10, Ier5, Xrcc5, Usp21, Por, Tango6, Rpl10a, Gadd45gip1, Kdm5a, Rpl3,
Puf60, Fam53c, H3f3b, Hexim2, Rps27a, Clhc1, Rpsa, Med1, Utp14b, Acsl3, Nop58, Ccdc88a, Rplp0, Zswim6, Itpr1, Rpl36, Rps14, Pradc1, Cct7, Tatdn3, Nsl1, Ehmt1, Polr2a, Rps23, Nmt1,
Poldip3, Tbc1d14, Jpt1, Rps19, Ints14, Ndufs7, Hsp90aa1, Znfx1, Atp5f1b, Gtf3c6, Rps4x, Calm2, Nploc4, Pbld2, Hnrnph3, Sart1, Taf13, Topors, Tzmp1, Rps8, Gtf2f1, Rps24, Srsf2, Mfsd11, Zwilch,
Rpl4, Mat2a, Mphosph10, Mcee, Ywhae, Calr, Rps27rt, Rab13, Rpl22l1, Nus1, Hsp90ab1, H2ax, Ccnyl1, Ube2d2a, P4ha1, Rpl37a, Rbm14, Gm21992, Caprin2, Rps29, Zkscan1, H3c6, Ap1g1, Rps2, Nasp,
Sub1, Tomm20, Rpl10, Serbp1, Rack1, Skp1, Nabp1, Arl6ip1, Ier5l, Rsrp1, Mylip, Aars2, Npm1, Fam133b, Raf1, Uchl1, Peli1, Rrp15, Rps15a, Aplp2, Ppp1r10, Mrps18b, Cabyr, Smg5, Yeats4,
Zcchc4, Ulk2, Errfi1, Rpl41, B230219D22Rik, Sin3b, Dnajc11, Ddx39b, Cks2, Rbm25, Oga, Ccm2, Rpl38, Atp5mc2, Pcbp2, Srsf3, Pkm, Prpsap2, Eef1g, Fem1b, Rpl36a, Tex19.1, Pum1, Txnip, Csrnp2,
Btg1, Ppil4, Gabpb2, Paip2b, Nfyc, Ccni, 2010109A12Rik, Gsta4, Otub1, Nol7, Agk, Rnps1, Mrpl39, Rpl37, Usp53, Gtf3c5, Rabep1, Rbm39, Rbx1, Snrnp70, Hspa5, Rdm1, Ermard, Sumf1, Ddx5,
Cep95, Mrpl48, Zc3h6, Eapp, Supt5, Eef1a1, Rpl12, Lrsam1, Drg1, Chek1, 2410002F23Rik, Dcaf15, Zfp335, Dnaja1, Dot1l, Rnf220, Sfpq, Map1lc3b, Armc8, Rpl24, Zbtb37, Ogt, Cse1l, Trim41, Wbp4,
Sec62, Elf1, Srp19, Ckap2, Slbp, Mrfap1, Fam204a, Sod1, Gls, Ilf2, Hnrnpm, H2az1, Mapk1, Atad2, Eif3d, Ppp6r3, Rpl27a, Ints12, Gstcd, Ptcd2, Mrps27, H4c3, Rpl35, Taf4b, Zmym4,
Zfp207, Gatb, Mrpl9, Denr, Dynll1, Qrich1, Eif1, Tubb4b, Atl2, Kctd5, Rbm8a, Slc3a2, Styxl1, Mdh2, Mettl16, Eif5, Tmco1, Chrac1, Psmb7, Zzz3, Zfp868, Mbtps1, Snrpd1, Necap1, Mrps28,
Cirbp, Top3b, Rnf19b, Snx5, Mgme1, Nucleolin, G3bp1, Hnrnph1, Heatr6, Rps9, Eef1ece2, Eef1akmt4, Alg3, Cdk12, Smc3, Zc3hc1, Upf3a, Sirt1, Riok2, Abhd10, Zfp433, Gm32687, Rps16, Kdm4d, Cwc15,
Tyw5, Maip1, Iws1, Ppia, Tmed9, Ssbp1, Taf3, Amd2, Amd1, Rplp2, Marcksl1, Selenof, Pabpc1, Hs2st1, Phf5a, Aco2, Ptpa, Crat, Ndufa10, Nanp, Plxna3, Rpl19, Armc5, Zfp696, Rbm19,
Nvl, Rpl28, Sf3b1, Tdp2, Acot13, Tab1, Mtbp, Mrpl13, Zfp866, Ptp4a1, Rbm12, Cpne1, Rps27l, H4c11, Ifrd1, Crebzf, Sumo3, Knl1, Phip, Kmt2d, Micos10, Pelp1, Plk2, Sap18b, Sap18,
Uqcrb, Ramacl, Rraga, Etaa1, Haus1, Atp5f1a, Tra2b, Pten, Odc1, Klf6, Pcid2, Cul4a, Mrps35, Actb, Dnajc8, Atp5if1, Tia1, Fmc1, Spg11, Zfp11, Wsb1, Mysm1, Ist1, Dtd2, Uhmk1,
Ndufc2, Vps52, Rps18, Hnrnpab, Slirp, Nrp, Alkbh1, Ctsl, Spg7, Spdl1, Ndufs3, Kbtbd4, Gadd45b, Sdc4, Ndufa6, Slc25a4, Bacc1, Tubd1, Rps6kb1, Fubp1, Dnajb4, Psmf1, Sde2, Zranb2, Kat6a,
Tti2, Myl12a, Pdss1, Dhx15, Tsc22d1, Smim30, Gm33989, Rptor, Ube2b, Wdr43, Fos, Timm44, Rpl22, Csgalnact2, Rad51ap2, Hspa8, Tma16, Taf15, H4c12, Calm3, Snw1, Eif3a, Rhbdd3, Ewsr1, Rcn2,
Ubc, Tmsb10, Ddx39a, Cited2, Ccng2, Anapc1, Tfrc, Srsf5, Nptx2, Dnaja3, Actr3, Gtf2a2, Spns1, Ints6, Ndufb1, Cpsf2, Tpst1, Rbm34, Rpl7, Urgcp, Tcerg1, Tubb2a, Vcl, Notch2, Mrpl12,
Mphosph9, Med4, Mtrfr, Polg, Slc16a1, Azin1, Sephs2, Slc25a26, Marchf7, Opa1, Selenot, BC005537, Pcna, Sspn, Rplp1, Spink10, Fbxo38, Psma2, Mrpl32, Arl4a, Eloc, Nufip1, Gpalpp1, Srek1, Pccb,
Ppp1ccb, Ppp1cc, Cops8, E2f3, Nptn, Tmbim6, Nufip2, Exosc8, Alg5, Eif3e, Isca1, Sptan1, Depdc7, Gpatch3, Zfp869, Wnk1, Sfswap, Ulk1, Sec22b, Alg8, Cadm1, Lin9, Luc7l, Glce, Mrps11,
Mrpl46, Asxl2, Cyhr1, Eed, Dnajc7, Ing5, Mrpl3, Mettl25, Ccdc59, Sgk1, Slc20a1, Btbd10, Zpbp, Mcl1, Cdc73, Htatsf1, Rbl1, Kat7, Mrpl21, Ighmbp2, Ddx59, D030056L22Rik, Ndufs4, Zfp119a, 1810009A15Rik,
Zkscan8, Fancc, Uhrf2, Raver1, Kpna2, Dido1, Cox10, Rpl39, Hells, Rad23a, Tex14, Ttc17, Bclaf1, Setd5, Adpgk, Rcc1l, B4galt3, Slc15a4, Mre11a, Ankrd49, Baiap2, Apc, Txn1, Trappc4, Rps25,
Fam98b, Rnf216, Dctn4, Snu13, Hnrnpa3, Ranbp3, Mmadhc, Lcmt2, Mapda, Ube2a, Ufc1, Cd164, Slc18a1, Atp6v1b2, Magoh, Sack1d, Insig1, Eef1akmt2, H4c4, Nol12, Tob2, Txndc15, Gid8, Brk1, Polr3d,
Csde1, Nup62, Il4i1b, Atf5, Cdca7, Gdi1, Gan, Utp20, Psmb5, Klf7, Ankrd13c, Zfp959, Eif4b, Exosc10, Ctnna1, Gabpb1, Tmem242, H4f16, Ackr3, Sugp1, Mau2, Ppp1r8, Wbp11, BC049715, Kdm3a,
Eci1, Exosc2, Pcf11, Adprs, Arl8b, Tuba1b, Cep72, Ptpn2, Yae1d1, Psmb1, Zcchc3, 6820408C15Rik, Hbs1l, Kif15, Gpx1, 1110059G10Rik, Ube2l3, Atp13a1, Trmo, Tuba1c, Eif4e, Rfx1, Mknk2, Ncapg, Ostc,
Cct2, Rnf26, Wdr36, H3c15, H3c14, Abl2, Ppp2r2a, Cdk5rap2, Ppie, Fam117a, Tasor, Sgf29, Tcf12, Rad1, Brix1, Pfdn4, Rmi1, Hnrnpk, H2ac19, H2ac18, Gpr155, Cox20, Srp72, Xpc, Lsm3,
Lsm14a, Wdr48, Kmt5b, Slc7a5, Pdap1, Bud31, H4c8, Srek1ip1, Cwc27, Nudt15, Ddx1, Eif4g2, Ube2s, Kmt2a, Eef1e1, Vma12, Poldip2, Pank4, Psmb6, Cul5, Wdr75, Csrp2, Ercc6l2, Nelfb, Hexim1,
Sltm, Jund, Rprd2, Fasn, Cops6, Gapdh, Uqcrh, Lrrc41, Selenos, Psmd5, Fkbp3, Micu2, Gosr1, Bag6, Caap1, Nmd3, Ubr5, Ccn2, Dnajb9, Trim28, Vps33a, Kansl1, Wdr70, Thoc1, Nubp1,
Mrps18a, Tm9sf4, Etv5, Canx, Prodh, Tmem68, Tgs1, Ndufs1, Eef1b2, Mms22l, Chchd2, Tex30, Hmgxb4, Ccdc12, Rala, Ipo7, H3c7, Hnrnpdl, Enoph1, Plag1, Usp37, Polr3b, Cnot9, Pbrm1, Kdm5c,
Mtdh, Rapgef6, Rad54l2, Parp2, Ncoa4, Ints7, Dtl, Psmd4, Supt7l, Slc4a1ap, Trappc2b, Mrps10, Mrpl30, Mitd1, Tuba4a, Zfat, Efnb2, Dohh, Gadd45g, Psip1, Copg1, Dpy19l4, Ddx18, Tsen15, Ccnl1,
Nsa2, Gfm2, Dbr1, Snrpf, Cfap20, Ptcd3, Polr1a, Ppp4r3a, Hnrnpa1, Cbx5, Tsn, Ireb2, U2surp, Nfu1, Dtwd2, Hspa9, Nucks1, Trim52, Spred1, Gtf3c3, Sap130, Rpl14, Nars1, Vwa8, Ube2j2,
Txnl4a, Naa12, Fermt2, Immt, Matr3, Arf1, Faf2, Morf4l1, Bptf, Fam91a1, Tpt1, Zfp619, Btbd8, Pdcd2l, Kpnb1, Pcbp1, Rbm15, H4c6, Ran, Mrpl45, AU041133, Tra2a, Napepld, Atp1b3, Pfdn1,
Mmut, Cenpq, Sem1, Rmp64, Mpzl1, Ube2v2, Snrpe, Champ1, Fancl, Polr3e, Tsnaxip1, Ranbp10, Mtif2, Ube4b, Anapc10, Abce1, Eif2s1, Atp6v1d, Gbe1, Hjurp, A730008H23Rik, H2bc9, Rpp30, Mrpl44, Uba3,
Smdt1, Cfl1, Psmg3, Bzw1, Tmpo, Tbrg4, Ndufa2, Ik, Abcb7, Mtch2, H1f2, Bcl2l13, Cipc, 1110038F14Rik, Brpf3, Srp68, Hnrnpa0, Hspe1, Hspd1, Cwc22, Gtf2a1, Btf3l4, Lin7c, Zcwpw2, Azi2,
Cdkal1, Slc72a1, Rsl1d1, Rpl30, Zfand5, Mkrn2, Fpgs, Fam162a, Mix23, Mplkipl1, Uba2, Adnp, Tyw3, Cryz, Uba6, Dynlt1b, Dhx36, Acp2, Tomm70a, Zmat2, Hspa4, Kdm5b, Sbno1, Brca2, Zdhhc13,
Oxa1l, Lamp1, Tmx3, Hmgb2, Eif3f, Pabpc4, Drc8, Ensa, C330018D20Rik, Eif2s2, Ctnna3, Thap1, Eif4a1, Nup205, Ddx46, Kif5b, Ndufc1, Rnf169, Zfp784, Ube2d3, Srcap, Trp53inp1, Wdr4, Gtpbp10, Gm4925,
Arl1, Wasf1, Cdc40, Sqstm1, Wdr82, Tax1bp3, Emc6, Ubn2, Srsf11, Nrf1, Saysd1, Scfd1, Acly, Serinc3, Pprc1, Zfp105, Dedd, Zfp119b, Dgat2, Mrpl15, Psph, Cct6a, Alg1, Arrdc2, Kctd3

Factor: Taf12 (TATA-box binding protein associated factor 12)
